Organism: Caenorhabditis elegans
Source: miRecords validated targets

Validated targets (3):
- hbl-1 (C2H2-type domain-containing protein;Hunchback-like protein): PMID 12737799, 12737800
- lin-14 (Protein lin-14): PMID 19155321
- lin-28 (Protein lin-28): PMID 9054503

microRNA: cel-lin-4
